glutathione binding
Schizosaccharomyces pombe, Gene Ontology annotations

Binding to glutathione; a tripeptide composed of the three amino acids cysteine, glutamic acid and glycine.

Identifier: GO:0043295
Parent terms: is a anion binding; is a modified amino acid binding; is a oligopeptide binding; is a sulfur compound binding
Aspect: molecular function
Evidence codes: IBA biological aspect of ancestor; ISS sequence or structural similarity

Genes annotated directly (2):
- gsa1 (glutathione synthetase large and small subunit Gsa1): enables, ISS
- gst3 (glutathione S-transferase Gst3): enables, IBA
